dUMP biosynthetic process
Homo sapiens, Gene Ontology annotations

The chemical reactions and pathways resulting in the formation of dUMP, deoxyuridine monophosphate (2'-deoxyuridine 5'-phosphate).

Identifier: GO:0006226
Synonyms: dUMP anabolism; dUMP biosynthesis; dUMP formation; dUMP synthesis
Parent terms: is a pyrimidine deoxyribonucleoside monophosphate biosynthetic process; is a pyrimidine deoxyribonucleotide biosynthetic process; is a dUMP metabolic process
Aspect: biological process
Evidence codes: IBA biological aspect of ancestor; IEA electronic annotation

Genes annotated directly (3):
- DCTD (dCMP deaminase): involved in, IBA
- DUT (deoxyuridine triphosphatase): involved in, IEA; IBA
- Q6ZN92: involved in, IBA
